Organism: Mus musculus
Source: miEAA, GO Annotations indirect mature

microRNAs (17):
- mmu-miR-105
- mmu-miR-149-5p
- mmu-miR-150-5p
- mmu-miR-181a-5p
- mmu-miR-291a-3p
- mmu-miR-294-3p
- mmu-miR-295-3p
- mmu-miR-297a-5p
- mmu-miR-302a-3p
- mmu-miR-302b-3p
- mmu-miR-302d-3p
- mmu-miR-30e-5p
- mmu-miR-3110-5p
- mmu-miR-5125
- mmu-miR-5127
- mmu-miR-743a-3p
- mmu-miR-743b-3p

microRNA set: PLC activating G protein-coupled glutamate receptor activity (GO:0001639)
